Organism: Gallus gallus
Source: Gene Ontology annotations
Aspect: molecular function
Evidence codes: IEA electronic annotation

Genes annotated directly (1):
- RCC1 (regulator of chromosome condensation 1): enables, IEA

GO term: sulfate binding
Binding to sulfate, SO4(2-), a negatively charged small molecule.
Identifier: GO:0043199
Parent terms: is a anion binding; is a sulfur compound binding
